Organism: Homo sapiens
Source: Enrichr library DepMap WG CRISPR Screens Broad CellLines 2019
Set type: genes whose CRISPR knockout reduces the fitness of a cancer cell line
Resource: https://depmap.org/

Genes (428):
ABCB10, ABT1, ACACA, ACLY, ACTR3, ACTR5, ADAT3, ADSS2, AFF3, AGPAT5, AHCYL1, AKIRIN1, ALDH18A1, ALG5, ALG9, ALX3, AMBRA1, AMD1, AMY2A, ANKRD17, ANKS3, ARF6, ARHGEF26, ARHGEF5, ARID1A,
ARID2, ATG9A, ATIC, ATP5MG, ATP5PB, ATP5PF, BIRC6, BRD2, BRD8, BRIP1, BTAF1, BTF3, C12orf56, C3orf38, C6orf136, CAB39, CAD, CARS2, CBFB, CCDC74B, CCNC, CCP110, CDC50A, CDCA3, CDK12,
CENPP, CEP135, CEP97, CHTF18, CLCC1, CLPS, CMIP, CNP, COA3, COA5, COA6, COG6, COPS9, COQ5, COQ6, COQ7, COX11, COX16, COX18, COX4I1, COX6A1, COXFA4, CRIPT, CS, CSDE1,
CTAGE9, CTNND1, CWC25, CXCL3, DARS2, DCAF6, DHFR2, DHRS4, DHX29, DHX30, DLST, DNAJA1, DNAJC2, DNAJC7, DNMT1, DPF2, DPH2, DPH5, DPPA5, DPY30, DSCC1, E2F1, EAF1, EAF2, EAPP,
EED, EFHC1, ELMOD3, ELOA, EMC2, ENSA, EP300, EPC1, EPSTI1, ERCC4, ESPN, ESRRA, EXOC2, FAHD2A, FAM120A2P, FBXO42, FBXW11, FDX1, FOXD2, FOXL2, FOXM1, FOXRED1, FPGS, FTH1, FZR1,
GABPB1, GALE, GAS2L2, GATB, GATC, GET4, GFPT1, GNPNAT1, GOLGA8N, GON4L, GPHRA, GPI, GPR137, GSTM3, GSTM4, GTF2H2, GTF3C3, H1-3, H2AC14, H2BC10, H2BC12, H2BC15, H2BC3, H2BC9, HAO2,
HERC2, HMBS, HNF1B, HNRNPUL2, HSPA8, IBA57, ICMT, IDH3A, IER3, ILK, INO80B, IPPK, IRS2, ITGAV, ITGB5, JUN, KCNA10, KCTD10, KCTD8, KIAA1143, KLF7, KLHL12, KMT2A, KMT2D, KRTCAP2,
LAMTOR1, LENG1, LIAS, LIN52, LIN54, LUC7L2, MAEA, MARK2, MDM2, MEAF6, MED23, MED24, MELK, MEMO1, MEN1, MEX3A, MGAT1, MIEF1, MPV17L2, MRPL23, MRPL24, MRPL47, MRPL51, MRPS18C, MRPS2,
MRPS30, MT2A, MTA2, MTCH2, MTERF4, MTG1, MTRF1L, MYB, MYBPHL, MYO18A, MYRF, NAA40, NAT8, NBPF15, NBPF6, NDUFA10, NDUFAF4, NDUFAF7, NDUFB2, NDUFB3, NDUFB7, NDUFB9, NDUFC1, NDUFC2, NDUFS1,
NDUFS3, NDUFS8, NDUFV2, NFKB2, NFYA, NGDN, NME6, NRDC, NSUN4, NUBPL, NUFIP1, OGDH, OPA1, OR10C1, OR2A1, OR4A15, OR4C16, OR4N2, OR4N4, OR6C6, OR8A1, OR8I2, OR9G1, OST4, OXA1L,
OXSM, PA2G4, PACS1, PAICS, PARD3, PARD6B, PAX8, PCDHGA7, PCM1, PDCD2L, PDE10A, PDE12, PDS5A, PDSS1, PDSS2, PEF1, PEX1, PEX10, PEX11B, PEX14, PEX6, PGM3, PIAS4, PIGH, PLGLB2,
PMM2, POC1A, POLE3, POLE4, POLG, POTEC, POTEM, PPIAL4G, PPIP5K2, PPP1R14B, PPP2R5C, PRAMEF17, PRAMEF5, PRKAR2A, PRKCI, PRP4K, PRPF39, PTCH2, PTMA, PTPRU, PUM1, PYURF, RAB10, RAB11A, RAB1B,
RAB7A, RAD1, RALGPS2, RANBP10, RBM23, RBM4, RBM47, RBM4B, RBM5, RCOR2, REEP1, RELA, REXO2, RFFL, RFK, RHOA, RHOD, RMND5A, RNASEH2A, RNASEH2B, RNF103, RPIA, RPL26L1, RPS6KA1, RPUSD4,
RRAGA, RRP36, RTN3, SAP130, SCAF4, SCYL1, SFTPB, SGPP1, SIK1, SLAMF9, SLC16A1, SLC20A1, SLC2A1, SLC3A2, SLC4A5, SLC5A9, SMG8, SNX32, SOS1, SP2, SP5, SPICE1, SPTSSA, SRRD, ST20,
STAMBP, STK11, STN1, STRA13, STT3B, SUZ12, SYNCRIP, SYPL2, SYT7, SYVN1, TADA1, TAF12, TAF1A, TAF6L, TAPT1, TBC1D29P, TBL1XR1, TDP2, TEFM, TEKT2, TESK1, TGFBRAP1, TIMM17A, TIPRL, TM7SF2,
TMED10, TMEM127, TMEM242, TMEM97, TOMM70, TRAPPC13, TREML2, TRIM37, TRIM49C, TRIP13, TRIP6, TRMT10C, TRNAU1AP, TSC22D2, TSSK4, TTC14, TUBA4A, TUBB4B, TUBD1, TWF1, TYMS, UAP1, UBE2G2, UBIAD1, UCHL5,
UGP2, UMPS, UQCC1, UQCC2, UQCC3, UQCR10, USP19, VCPIP1, VPS37C, VPS45, VPS52, VPS54, WARS2, WBP1L, WDR48, WDR83, WDR83OS, WWTR1, YWHAZ, ZC3H13, ZFP36L1, ZGRF1, ZNF133, ZNF335, ZNF367,
ZNF511, ZNF593, ZNF622

Gene set: TUHR14TKB
